microRNA set: peptidoglycan immune receptor activity (GO:0016019)
Species: Homo sapiens
Database: miEAA, GO Annotations indirect mature

microRNAs (2):
hsa-miR-16-5p hsa-miR-335-5p
